GO term: superoxide dismutase activity
Species: Xenopus laevis
Database: Gene Ontology annotations
Description: Catalysis of the reaction: 2 superoxide + 2 H+ = O2 + H2O2.
Identifier: GO:0004784
Synonyms: superoxide:superoxide oxidoreductase activity
Parent terms: is a antioxidant activity; is a oxidoreductase activity, acting on superoxide radicals as acceptor
Aspect: molecular function
Evidence codes: IEA electronic annotation

Genes annotated directly: enables, IEA (8):
- sod2.L (superoxide dismutase 2 L homeolog)
- gby.L (globin Y L homeolog)
- sod1.L (superoxide dismutase 1 L homeolog)
- sod3.S (superoxide dismutase 3 S homeolog)
- cygb.L (cytoglobin L homeolog)
- cygb.S (cytoglobin S homeolog)
- sod1.S (superoxide dismutase 1 S homeolog)
- sod2.S (superoxide dismutase 2 S homeolog)
